Organism: Homo sapiens
Source: ChEA3 tissue library, lung
Content: genes co-expressed with the factor in samples of this tissue

Co-expressed genes (300):
PCGF5 PCNP ARL15 CNST CMPK1 ZBTB14 SH3BGRL RNF38 YPEL5 ARL6IP5 MAPRE2 ZNF25 SACM1L MTURN N4BP2L1 GUCY1B1 GABPA DCP2 PPM1A ATE1 CRBN RCOR3 RIOK3 ZNF24 FBXO7
FLI1 WIPF1 ZBTB34 RNF11 FGFR1OP2 SNAP23 YPEL2 PIP4K2A SHOC2 TBC1D15 ADIPOR1 IKZF5 NDUFA5 SLC40A1 MOB1A ADD3 RMND5A SH3BGRL2 HACD4 CAVIN2 DEDD ARPC5 UBE2J1 BTK RRM2P3
ELOVL7 ELF1 ARMCX3 OSTF1 ARHGAP18 SELP DUSP22 TUBB1 MBNL1 DAZAP2 TTC33 MOB1B MPL LGALSL SNN TMEM50A F13A1 CDKN2AIP LEPROT TM6SF1 P2RY12 FBXL3 TAL1 CD36 TMEM140
LEPR ATF2 RP11-632K20.7 KIF2A ST8SIA6 DAPP1 RP3-370M22.8 FAXDC2 RYBP ZNF271P TLK1 PWWP2A FERMT3 DCK PRUNE1 TLR5 XK RGS18 CASP3 BIN2 ANO6 MYZAP PAIP2 PPP6C PSTPIP2
VAMP7 PRKCB ARHGAP6 GGTA1P RAB11A MTPN MFAP3L ZNF185 HLA-E B2M ITGB3 ZFAND6 ARLN TMEM9B MFSD1 PRKAR2B H3-3A TSPAN18 CXCR2P1 RAP1B GABARAPL2 DMTN MKRN1 RAB4A PROS1
MTFR1L LYSMD3 SLC18A2 CCDC82 EFHC2 DNM3 MPIG6B RAP1A C6orf62 GUCY1A1 LIMS1 RBM18 SH3GLB1 GNAZ SVIP CCSAP STXBP3 XPNPEP1 HMGN4 SNX3 VAMP4 AKAP19 ABI1 ARHGDIB CAAP1
MYCT1 CPNE5 CELF2 CMTM6 STOM LGALS8 RP11-578F21.9 AVPR1A SCP2 AP1S2 SLFN14 AL356053.1 MPP1 BNIP2 ISCU GLYATL1P1 EGF USP12 MORC1 GPSM3 HBP1 RAB6A RP11-142C4.5 AC006116.27 MBNL3
CCT6A3P PRKAR1A GRAP2 CRKL ITM2B TMEM64 GP1BA UIMC1 SCYL2 EIF1B MYL12A BANK1 GPR55 ALOX12 RP11-550F7.1 KAT2B NFYB PNRC2 TRAPPC2 ABTB1 RHOA GFI1B LDLRAP1 FRMD3 KIF28P
GP5 PRIMPOL ENKUR PGBD4P1 MADD CCNY RSPH14 HEMGN TDRP BNIP3L CA2 ASS1P1 RAB37 ITGA2B MIER1 GASK1A CLEC12A RAB8B RP11-1180F24.1 TSPAN2 RUFY1 ATL1 FYB1 GIPC3 NCOA4
PRKACB GLYATL1P2 SSX2IP MOB3C SEPTIN6 DYTN MAT2B SLC9A9 P2RX1 CHRNA2 MARCHF2 RSU1 PPBPP2 ETFRF1 ANKRD55 BEX4 MARCHF8 UGP2 ARL8B KLHDC1 GNA13 RP11-798K23.5 RGS6 SLC24A3 MFNG
AC007906.1 CGRRF1 E2F6P4 CDC42SE2 UBE2Q2 GRB14 RABGAP1L HBQ1 SRSF8 ARMC8 TPT1P4 PIK3CG CMTM5 ACCSL MIR1199 DCLRE1A MAX AC093616.4 CARD8 CFAP161 GNG8 KCTD20 VN1R110P PF4 CARD16
PIP4P2 POPDC2 CCDC175 MMD PGRMC1 CTDSPL MYOM1 ESAM LYPLAL1 SECISBP2 DIMT1 TMSB15A ASB8 NCK2 DOK2 RASGRP2 RAP2A CDH20 NT5C3A AC006116.22 MAP3K7CL TIA1 PXK SMIM3 TPST2

Transcription factor: CGGBP1 (CGG triplet repeat binding protein 1)
